Organism: Homo sapiens
Source: Gene Ontology annotations
Aspect: biological process
Evidence codes: TAS traceable author statement

Genes annotated directly (1):
- MAPK8 (mitogen-activated protein kinase 8): involved in, TAS

Further genes annotated to more specific terms (56):
- AP1G1 (adaptor related protein complex 1 subunit gamma 1)
- AZGP1 (alpha-2-glycoprotein 1, zinc-binding)
- CADM1 (cell adhesion molecule 1)
- CD160 (CD160 molecule)
- CD1A (CD1a molecule)
- CD1B (CD1b molecule)
- CD1C (CD1c molecule)
- CD1D (CD1d molecule)
- CD1E (CD1e molecule)
- CD226 (CD226 molecule)
- CRTAM (cytotoxic and regulatory T cell molecule)
- CYRIB (CYFIP related Rac1 interactor B)
- FADD (Fas associated via death domain)
- HLA-A (major histocompatibility complex, class I, A)
- HLA-B (major histocompatibility complex, class I, B)
- HLA-C (major histocompatibility complex, class I, C)
- HLA-DRA (major histocompatibility complex, class II, DR alpha)
- HLA-DRB1 (major histocompatibility complex, class II, DR beta 1)
- HLA-E (major histocompatibility complex, class I, E)
- HLA-F (major histocompatibility complex, class I, F)
- HLA-G (major histocompatibility complex, class I, G)
- HLA-H (major histocompatibility complex, class I, H (pseudogene))
- IL12A (interleukin 12A)
- IL12B (interleukin 12B)
- IL12RB1 (interleukin 12 receptor subunit beta 1)
- IL21 (interleukin 21)
- IL23A (interleukin 23 subunit alpha)
- IL23R (interleukin 23 receptor)
- ITGAM (integrin subunit alpha M)
- KLRC1 (killer cell lectin like receptor C1)
- KLRC2 (killer cell lectin like receptor C2)
- KLRC3 (killer cell lectin like receptor C3)
- KLRC4 (killer cell lectin like receptor C4)
- KLRD1 (killer cell lectin like receptor D1)
- KLRK1 (killer cell lectin like receptor K1)
- LAMP1 (lysosome associated membrane protein 1)
- MR1 (major histocompatibility complex, class I-related)
- NCR3 (natural cytotoxicity triggering receptor 3)
- NECTIN2 (nectin cell adhesion molecule 2)
- NOS2 (nitric oxide synthase 2)
- PIK3C3 (phosphatidylinositol 3-kinase catalytic subunit type 3)
- PVR (PVR cell adhesion molecule)
- RAET1E (retinoic acid early transcript 1E)
- RAET1G (retinoic acid early transcript 1G)
- RAET1L (retinoic acid early transcript 1L)
- RASGRP1 (RAS guanyl releasing protein 1)
- SLAMF6 (SLAM family member 6)
- SLC22A13 (solute carrier family 22 member 13)
- SPI1 (Spi-1 proto-oncogene)
- STAP1 (signal transducing adaptor family member 1)
- STX7 (syntaxin 7)
- TYROBP (transmembrane immune signaling adaptor TYROBP)
- ULBP1 (UL16 binding protein 1)
- ULBP2 (UL16 binding protein 2)
- ULBP3 (UL16 binding protein 3)
- XCL1 (X-C motif chemokine ligand 1)

GO term: positive regulation of cell killing
Any process that activates or increases the frequency, rate or extent of cell killing.
Identifier: GO:0031343
Synonyms: up regulation of cell killing; up-regulation of cell killing; upregulation of cell killing
Parent terms: is a regulation of cell killing; is a positive regulation of cellular process
Regulates: positively regulates cell killing
Child terms with annotated genes: positive regulation of leukocyte mediated cytotoxicity (56)
